Organism: Homo sapiens
Source: miEAA, NPInter precursor

microRNAs (1):
hsa-mir-194-2

microRNA set: KRIT1
